Gene set: Increased Erythrocyte Protoporphyrin Level MP:0011188
Species: Mus musculus
Database: Enrichr library MGI Mammalian Phenotype Level 4 2024
Set type: genes associated with a phenotype
Resource: http://www.informatics.jax.org/

Genes (9):
Ank1, Exoc6, Fech, Hmbs, Kit, Kitl, Slc11a2, Spta1, Sptb
